Organism: Mus musculus
Source: Alliance of Genome Resources disease annotations
Further genes annotated only to more specific terms: 522
Evidence codes: IEA electronic annotation

Associated genes (4):
- Cdhr3 (cadherin-related family member 3): implicated via orthology, IEA based on CDHR3 (Hsa)
- A2m (alpha-2-macroglobulin): implicated via orthology, IEA based on A2M (Hsa)
- Mmp1a (matrix metallopeptidase 1a (interstitial collagenase)): implicated via orthology, IEA based on MMP1 (Hsa)
- Mmp1b (matrix metallopeptidase 1b (interstitial collagenase)): implicated via orthology, IEA based on MMP1 (Hsa)

Disease: obstructive lung disease
A lung disease that is characterized by narrowing of pulmonary airways.
Identifier: DOID:2320
Synonyms: obstructive lung diseases; obstructive pulmonary disease; obstructive pulmonary diseases; respiratory airway obstruction
Parent terms: is a lung disease
Child terms with annotated genes: asthma (407); chronic obstructive pulmonary disease (264)
